BMPR1B (bone morphogenetic protein receptor type 1B)
Homo sapiens, PTMsigDB

Category: kinase substrate sites curated by PhosphoSitePlus

Substrates and sites (2):
- SMAD1 (SMAD family member 1): S465; S462; S463
- SMAD2 (SMAD family member 2): S467; S465; S464
